# sensitive to hydrogen peroxide (part 2 of 3)

Organism: Schizosaccharomyces pombe
Source: PomBase single-locus phenotype annotations

A phenotype observed in the vegetative growth phase of the life cycle in which cells show increased sensitivity to hydrogen peroxide. Cells stop growing (and may die) at a concentration of hydrogen peroxide that allows wild type cells to grow.

Genes whose perturbation gives this phenotype, continued:
- par1: par1delta (deletion, cell growth assay) PMID:19672306
- pck2: pck2delta (deletion, cell growth assay) PMID:15821139; pck2delta (deletion, cell growth assay) PMID:37787768
- pdc2: pdc2delta (deletion, cell growth assay) PMID:37787768
- pdk1: pdk1delta (deletion, cell growth assay) PMID:37787768
- pdr16: pdr16delta (deletion, cell growth assay) PMID:37787768
- pds5: pds5delta (deletion, cell growth assay) PMID:37787768
- pdt1: pdt1delta (deletion, cell growth assay) PMID:37787768
- pef1: pef1delta (deletion, cell growth assay) PMID:15821139; pef1delta (deletion, cell growth assay) PMID:37787768
- pek1: pek1delta (deletion, cell growth assay) PMID:34984977; pek1delta (deletion, cell growth assay) PMID:37787768
- pep7: pep7delta (deletion, cell growth assay) PMID:37787768
- pet801: pet801delta (deletion, cell growth assay) PMID:37787768
- pex12: pex12delta (deletion, cell growth assay) PMID:37787768
- pfa5: pfa5delta (deletion, cell growth assay) PMID:37787768
- pfl8: pfl8delta (deletion, cell growth assay) PMID:34984977
- pgl1: pgl1delta (deletion, cell growth assay) PMID:18684775; pgl1delta (deletion, cell growth assay) PMID:37787768
- pgr1: pgr1delta (deletion, cell growth assay) PMID:28640807
- pgt1: pgt1delta (deletion, cell growth assay) PMID:37787768
- pha2: pha2delta (deletion, cell growth assay) PMID:37787768
- pho2: pho2delta (deletion, cell growth assay) PMID:37787768
- php5 (CCAAT-binding factor complex histone fold subunit Php5): php5delta (deletion, cell growth assay) PMID:18684775
- pht1: pht1delta (deletion, cell viability assay) PMID:34984977; pht1delta (deletion, cell growth assay) PMID:37787768
- phx1: phx1delta (deletion, cell growth assay) PMID:22646093
- pic1: pic1delta (deletion, cell growth assay) PMID:18684775
- pik3: pik3delta (deletion, cell growth assay) PMID:37787768
- pin1: pin1delta (deletion, cell growth assay) PMID:33410907; pin1-S79E (amino_acid_mutation, Overexpression, cell growth assay) PMID:33410907
- pit1: pit1delta (deletion, cell growth assay) PMID:37787768
- pka1: pka1delta (deletion, cell growth assay) PMID:34984977; pka1delta (deletion, cell growth assay) PMID:15821139; pka1delta (deletion, cell growth assay) PMID:19672306; 1 more
- pku80: pku80delta (deletion, cell growth assay) PMID:37787768
- plb1: plb1-98 (amino_acid_mutation, Not assayed or wild type, cell growth assay) PMID:38424265; plb1delta (deletion, cell growth assay) PMID:34984977; plb1delta (deletion, cell growth assay) PMID:37787768; 1 more
- plb3: plb3delta (deletion, cell growth assay) PMID:37787768
- pld1: pld1delta (deletion, cell growth assay) PMID:37787768
- plh1: plh1delta (deletion, cell growth assay) PMID:37787768
- plt1: plt1delta (deletion, cell growth assay) PMID:37787768
- pmk1: pmk1delta (deletion, cell growth assay) PMID:15821139; pmk1delta (deletion, cell growth assay) PMID:37787768
- pmp1: pmp1delta (deletion, cell growth assay) PMID:37787768
- pmr1: pmr1delta (deletion, cell growth assay) PMID:18684775
- pmt3: pmt3delta (deletion, cell growth assay) PMID:37787768
- pnc1: pnc1delta (deletion, cell growth assay) PMID:37787768
- pnk1: pnk1-D74A (amino_acid_mutation, Not assayed or wild type, cell growth assay) PMID:22748672; pnk1delta (deletion, cell growth assay) PMID:37787768; pnk1delta (deletion, Flow cytometry data) PMID:19197239; 1 more
- pof10: pof10delta (deletion, cell growth assay) PMID:37787768
- pof13: pof13delta (deletion, cell growth assay) PMID:37787768
- pog1: pog1delta (deletion, cell growth assay) PMID:37787768
- pom1: pom1delta (deletion, cell growth assay) PMID:37787768
- por1: por1delta (deletion, cell growth assay) PMID:18665268
- pos5: pos5delta (deletion, cell growth assay) PMID:41926382
- ppk11: ppk11delta (deletion, cell growth assay) PMID:15821139
- ppk15: ppk15delta (deletion, cell growth assay) PMID:15821139
- ppk18 (serine/threonine protein kinase Ppk18): ppk18delta (deletion, cell growth assay) PMID:37787768
- ppk26: pan302delta (deletion, cell growth assay) PMID:37787768
- ppk3 (protein kinase domain and HEAT repeat protein Ppk3): ppk3delta (deletion, cell growth assay) PMID:15821139
- ppk30: ppk30delta (deletion, cell growth assay) PMID:15821139
- ppk6: ppk6delta (deletion, cell growth assay) PMID:37787768
- ppr2: ppr2delta (deletion, cell growth assay) PMID:18665268; ppr2delta (deletion, cell growth assay) PMID:37787768; ppr2delta (deletion, cell growth assay) PMID:38499131
- ppr3: ppr3delta (deletion, cell growth assay) PMID:37787768
- ppr4: ppr4delta (deletion, cell growth assay) PMID:18665268
- ppr5: ppr5delta (deletion, cell growth assay) PMID:37787768
- ppr7: ppr7delta (deletion, cell growth assay) PMID:37787768
- ppt1: ppt1delta (deletion, cell growth assay) PMID:18665268; ppt1delta (deletion, cell growth assay) PMID:18684775; ppt1delta (deletion, cell growth assay) PMID:19672306; 2 more
- pre9: pre9delta (deletion, cell growth assay) PMID:37787768
- prf1: prf1delta (deletion, cell growth assay) PMID:26567340
- prl65: prl65delta (deletion, cell growth assay) PMID:37787768
- pro1: pro1delta (deletion, cell growth assay) PMID:37787768
- pro2: pro2delta (deletion, cell growth assay) PMID:37787768
- prr1: prr1::ura4 (disruption, Not assayed or wild type, cell growth assay) PMID:16428309; prr1-D418N (amino_acid_mutation, Not assayed or wild type, cell growth assay) PMID:20919928; prr1::his7 (disruption, Null, cell growth assay) PMID:11179424; 4 more
- psg1 (protein psg1): psg1delta (deletion, cell growth assay) PMID:37787768
- psk1: psk1delta (deletion, cell growth assay) PMID:37787768
- pso2: pso2delta (deletion, cell growth assay) PMID:37787768
- ptc2: ptc2delta (deletion, cell growth assay) PMID:37787768
- ptc4: ptc4delta (deletion, cell growth assay) PMID:18684775; ptc4delta (deletion, cell growth assay) PMID:37787768; ptc4delta (deletion, cell growth assay) PMID:28377506; 3 more
- pub1 (HECT-type ubiquitin-protein ligase E3 Pub1): pub1delta (deletion, cell growth assay) PMID:37787768
- puf1: puf1delta (deletion, cell growth assay) PMID:37787768
- pus7: pus7delta (deletion, cell growth assay) PMID:37787768
- pxa1: pxa1delta (deletion, cell growth assay) PMID:37787768
- pxl1: pxl1delta (deletion, cell growth assay) PMID:37787768
- pyk1: pyk1-T343A (amino_acid_mutation, Not assayed or wild type, cell growth assay) PMID:32319721
- pyp1: pyp1delta (deletion, cell growth assay) PMID:37787768
- pyp3: pyp3delta (deletion, cell growth assay) PMID:37787768
- qcr2: qcr2delta (deletion, cell growth assay) PMID:37787768
- qcr9: qcr9delta (deletion, cell growth assay) PMID:37787768
- rad16: rad16delta (deletion, cell growth assay) PMID:37787768
- rad3: rad3delta (deletion, cell growth assay) PMID:19672306
- rad31: rad31delta (deletion, cell growth assay) PMID:37787768
- rad51: rad51delta (deletion, cell growth assay) PMID:19672306; rad51delta (deletion, cell growth assay) PMID:37787768
- rad54: rad54delta (deletion, cell growth assay) PMID:19672306
- rad9: rad9delta (deletion, cell growth assay) PMID:37787768
- raf1: raf1delta (deletion, cell growth assay) PMID:37787768
- rav1: rav1delta (deletion, cell growth assay) PMID:18684775; rav1delta (deletion, cell growth assay) PMID:37787768
- rav2: rav2delta (deletion, cell growth assay) PMID:18684775; rav2delta (deletion, cell growth assay) PMID:19672306; rav2delta (deletion, cell growth assay) PMID:37787768
- rbd2: rbd2delta (deletion, cell growth assay) PMID:37787768
- rbm8: rbm8delta (deletion, cell growth assay) PMID:37787768
- rcd1: rcd1delta (deletion, cell growth assay) PMID:37787768
- rcf1: rcf1delta (deletion, cell growth assay) PMID:37787768
- rdl2 (thiosulfate sulfurtransferase Rdl2): rdl2delta (deletion, cell growth assay) PMID:34984977
- rdp1: rdp1delta (deletion, cell growth assay) PMID:37787768
- reg1: reg1delta (deletion, cell growth assay) PMID:37787768
- rei1: rei1delta (deletion, cell growth assay) PMID:37787768
- rep2: rep2delta (deletion, cell growth assay) PMID:37787768
- res2: res2delta (deletion, cell growth assay) PMID:18684775; res2delta (deletion, cell growth assay) PMID:37787768
- rex1: rex1delta (deletion, cell growth assay) PMID:37787768
- rga4: rga4delta (deletion, cell growth assay) PMID:37787768
- rga7: rga7delta (deletion, cell growth assay) PMID:37787768
- rgp1: rgp1delta (deletion, cell growth assay) PMID:37787768
- rho2: rho2delta (deletion, cell growth assay) PMID:34984977
- rho4 (Rho family GTPase Rho4): rho4delta (deletion, cell growth assay) PMID:37787768
- rhp14: rhp14delta (deletion, cell growth assay) PMID:37787768
- rip1: rip1delta (deletion, cell growth assay) PMID:18665268
- rlc1: rlc1delta (deletion, cell growth assay) PMID:37787768
- rng8: rng8delta (deletion, cell growth assay) PMID:37787768
- rnh1: rnh1delta (deletion, cell growth assay) PMID:37787768
- rog1 (lipase): rog1delta (deletion, cell growth assay) PMID:37787768
- rox3: rox3delta (deletion, cell growth assay) PMID:37787768
- rpl1002: rpl1002delta (deletion, cell growth assay) PMID:37787768
- rpl1101: rpl1101delta (deletion, cell growth assay) PMID:37787768
- rpl1102: rpl1102delta (deletion, cell growth assay) PMID:37787768
- rpl1201: rpl1201delta (deletion, cell growth assay) PMID:37787768
- rpl1202: rpl1202delta (deletion, cell growth assay) PMID:37787768
- rpl15: rpl15delta (deletion, cell growth assay) PMID:37787768
- rpl1601: rpl1601delta (deletion, cell growth assay) PMID:37787768
- rpl1602: rpl1602delta (deletion, cell growth assay) PMID:37787768; rpl1602delta (deletion, cell growth assay) PMID:33223513
- rpl2001: rpl2001delta (deletion, cell growth assay) PMID:37787768
- rpl2102: rpl2102delta (deletion, cell growth assay) PMID:37787768
- rpl2301: rpl2301delta (deletion, cell growth assay) PMID:37787768
- rpl2401: rpl2401delta (deletion, cell growth assay) PMID:37787768
- rpl2702: rpl2702delta (deletion, cell growth assay) PMID:37787768
- rpl2801: rpl2801delta (deletion, cell growth assay) PMID:37787768
- rpl2802: rpl2802delta (deletion, cell growth assay) PMID:37787768
- rpl3202: rpl3202delta (deletion, cell growth assay) PMID:37787768
- rpl3602: rpl3602delta (deletion, cell growth assay) PMID:37787768
- rpl3702: rpl3702delta (deletion, cell growth assay) PMID:37787768
- rpl39: rpl39delta (deletion, cell growth assay) PMID:37787768
- rpl401: rpl401delta (deletion, cell growth assay) PMID:37787768
- rpl4301: rpl4301delta (deletion, cell growth assay) PMID:37787768
- rpl502 (60S ribosomal protein L5): rpl502delta (deletion, cell growth assay) PMID:33223513
- rpl801: rpl801delta (deletion, cell growth assay) PMID:37787768
- rpl803: rpl803delta (deletion, cell growth assay) PMID:37787768
- rpm1: rpm1delta (deletion, cell growth assay) PMID:18665268; rpm1delta (deletion, cell growth assay) PMID:25375137
- rpp101: rpp101delta (deletion, cell growth assay) PMID:37787768
- rpp103: rpp103delta (deletion, cell growth assay) PMID:37787768
- rpp201: rpp201delta (deletion, cell growth assay) PMID:37787768
- rps002: rps002delta (deletion, cell growth assay) PMID:37787768
- rps1002: rps1002delta (deletion, cell growth assay) PMID:33223513
- rps101: rps101delta (deletion, cell growth assay) PMID:37787768
- rps1101 (40S ribosomal protein uS17): rps1101delta (deletion, cell growth assay) PMID:37787768
- rps1401: rps1401delta (deletion, cell growth assay) PMID:37787768
- rps1501: rps1501delta (deletion, cell growth assay) PMID:37787768
- rps1502: rps1502delta (deletion, cell growth assay) PMID:37787768
- rps1601: rps1601delta (deletion, cell growth assay) PMID:33223513
- rps1602: rps1602delta (deletion, cell growth assay) PMID:37787768
- rps1701: rps1701delta (deletion, cell growth assay) PMID:37787768
- rps1802: rps1802delta (deletion, cell growth assay) PMID:33223513
- rps1901: rps1901delta (deletion, cell growth assay) PMID:33223513
- rps2302: rps2302delta (deletion, cell growth assay) PMID:37787768
- rps2402 (40S ribosomal protein eS24): rps2402delta (deletion, cell growth assay) PMID:33223513
- rps2801: rps2801delta (deletion, cell growth assay) PMID:37787768; rps2801delta (deletion, cell growth assay) PMID:33223513
- rps2802: rps2802delta (deletion, cell growth assay) PMID:37787768
- rps3001: rps3001delta (deletion, cell growth assay) PMID:37787768
- rps3002: rps3002delta (deletion, cell growth assay) PMID:37787768
- rps801: rps801delta (deletion, cell growth assay) PMID:37787768
- rpt2: mts2-1 (unknown, cell growth assay) PMID:21324894
- rrf1 (translation termination factor Rrf1): rrf1delta (deletion, cell growth assay) PMID:34984977
- rrp17 (rRNA exonuclease Rrp17): rrp17delta (deletion, cell growth assay) PMID:37787768
- rsa1: rsa1delta (deletion, cell growth assay) PMID:37787768
- rsc1: rsc1delta (deletion, cell growth assay) PMID:37787768
- rsc4: rsc4delta (deletion, cell growth assay) PMID:37787768
- rsv1: rsv1delta (deletion, cell growth assay) PMID:37787768
- rtt106: rtt106delta (deletion, cell growth assay) PMID:37787768
- ryh1: ryh1delta (deletion, cell growth assay) PMID:37787768
- saf5: saf5delta (deletion, cell growth assay) PMID:37787768
- saw1: saw1delta (deletion, cell growth assay) PMID:37787768
- sbh1: sbh1delta (deletion, cell growth assay) PMID:37787768
- scd2: scd2delta (deletion, cell growth assay) PMID:37787768
- sce3: sce3delta (deletion, cell growth assay) PMID:34984977
- sck1: sck1delta (deletion, cell growth assay) PMID:34984977; sck1delta (deletion, cell growth assay) PMID:37787768
- sco1: sco1delta (deletion, cell growth assay) PMID:18665268
- sde2: sde2delta (deletion, cell growth assay) PMID:37787768
- sdh2: sdh2delta (deletion, cell viability assay) PMID:34984977
- sdj1: sdj1delta (deletion, cell growth assay) PMID:26624998
- sec6102: ssh1delta (deletion, cell growth assay) PMID:37787768
- sec65: sec65delta (deletion, cell growth assay) PMID:37787768
- sec74: sec74delta (deletion, cell growth assay) PMID:37787768
- sep1: sep1delta (deletion, cell growth assay) PMID:37787768
- set1: set1delta (deletion, cell growth assay) PMID:37787768; set1delta (deletion, cell growth assay) PMID:26567340
- set7: set7delta (deletion, cell growth assay) PMID:37787768
- sft1: sft1delta (deletion, cell growth assay) PMID:37787768
- sgf29: sgf29delta (deletion, cell growth assay) PMID:37787768
- sgf73: sgf73delta (deletion, cell growth assay) PMID:18684775
- shd1: shd1delta (deletion, cell growth assay) PMID:37787768
- shg1: shg1delta (deletion, cell growth assay) PMID:26567340
- sib2: sib2delta (deletion, cell growth assay) PMID:37787768
- sib3: sib3delta (deletion, cell growth assay) PMID:37787768
- sif3: sif3delta (deletion, cell growth assay) PMID:18684775; sif3delta (deletion, cell growth assay) PMID:37787768
- sim3 (CENP-A chaperone, NASP family, Sim3): sim3delta (deletion, cell growth assay) PMID:37787768
- sir1: sir1delta (deletion, cell growth assay) PMID:18665268; sir1delta (deletion, cell growth assay) PMID:37787768
- skb1: skb1delta (deletion, cell growth assay) PMID:37787768
- ski3: ski3delta (deletion, cell growth assay) PMID:37787768
- slf1: slf1delta (deletion, cell growth assay) PMID:37787768
- smp4: smp4delta (deletion, cell growth assay) PMID:37787768
- snf22: snf22delta (deletion, cell growth assay) PMID:37956308
- snf5: snf5delta (deletion, cell growth assay) PMID:37787768
- snf59: snf59delta (deletion, cell growth assay) PMID:37787768
- snr1: snr1delta (deletion, cell growth assay) PMID:23695164
- sod1: sod1delta (deletion, cell growth assay) PMID:37787768; sod1delta (deletion, cell growth assay) PMID:27005325; sod1delta (deletion, cell growth assay) PMID:16428309
- spc19: spc19delta (deletion, cell growth assay) PMID:37787768
- spc2: spc2delta (deletion, cell growth assay) PMID:37787768
- spe2: spe2delta (deletion, cell growth assay) PMID:37787768
- spf1: spf1delta (deletion, cell growth assay) PMID:26567340
- spn1: spn1delta (deletion, cell growth assay) PMID:37787768
- spn3: spn3delta (deletion, cell growth assay) PMID:37787768
- spn4: spn4delta (deletion, cell growth assay) PMID:37787768
- spo9: spo9delta (deletion, cell growth assay) PMID:37787768
- SPOM_SPAC1039.03: SPAC1039.03delta (deletion, cell growth assay) PMID:37787768
- SPOM_SPAC1093.07: SPAC1093.07delta (deletion, cell growth assay) PMID:37787768
- SPOM_SPAC1327.01C: SPAC1327.01cdelta (deletion, cell growth assay) PMID:37787768
- SPOM_SPAC14C4.07: SPAC14C4.07delta (deletion, cell growth assay) PMID:37787768
- SPOM_SPAC16A10.03C (Pep5/Vps11-like zinc finger domain-containing protein): SPAC16A10.03cdelta (deletion, cell growth assay) PMID:37787768
- SPOM_SPAC1783.01: SPAC1783.01delta (deletion, cell growth assay) PMID:37787768
- SPOM_SPAC17A2.07C: SPAC17A2.07cdelta (deletion, cell growth assay) PMID:37787768
- SPOM_SPAC186.07C: SPAC186.07cdelta (deletion, cell growth assay) PMID:37787768
- SPOM_SPAC1B3.01C: SPAC1B3.01cdelta (deletion, cell growth assay) PMID:37787768
- SPOM_SPAC1F12.10C: SPAC1F12.10cdelta (deletion, cell growth assay) PMID:37787768
- SPOM_SPAC212.04C: SPAC212.04cdelta (deletion, cell growth assay) PMID:37787768
- SPOM_SPAC27E2.01: SPAC27E2.01delta (deletion, cell growth assay) PMID:37787768
- SPOM_SPAC27E2.12: SPAC27E2.12delta (deletion, cell growth assay) PMID:37787768
- SPOM_SPAC27E2.14 (uncharacterized protein): SPAC27E2.14delta (deletion, cell growth assay) PMID:37787768
- SPOM_SPAC29E6.09: SPAC29E6.09delta (deletion, cell growth assay) PMID:37787768
- SPOM_SPAC2H10.04: SPAC2H10.04delta (deletion, cell growth assay) PMID:37787768
- SPOM_SPAC3G6.05: mpv17delta (deletion, cell growth assay) PMID:37787768
- SPOM_SPAC56E4.03: SPAC56E4.03delta (deletion, cell growth assay) PMID:37787768
- SPOM_SPAC644.09: SPAC644.09delta (deletion, cell growth assay) PMID:37787768
- SPOM_SPAC6F6.11C: SPAC6F6.11cdelta (deletion, cell growth assay) PMID:37787768
- SPOM_SPAC7D4.08: SPAC7D4.08delta (deletion, cell growth assay) PMID:37787768
- SPOM_SPAC7D4.13C: SPAC7D4.13cdelta (deletion, cell growth assay) PMID:37787768
- SPOM_SPAC8E11.05C: laa2delta (deletion, cell growth assay) PMID:37787768
- SPOM_SPAC9.06C: mta3delta (deletion, cell growth assay) PMID:37787768
- SPOM_SPAC926.06C: SPAC926.06cdelta (deletion, cell growth assay) PMID:37787768
- SPOM_SPBC1604.03C: SPBC1604.03cdelta (deletion, cell growth assay) PMID:37787768
- SPOM_SPBC1685.17: SPBC1685.17delta (deletion, cell growth assay) PMID:37787768
- SPOM_SPBC1773.12: SPBC1773.12delta (deletion, cell growth assay) PMID:37787768
- SPOM_SPBC17A3.06: SPBC17A3.06delta (deletion, cell growth assay) PMID:37787768
- SPOM_SPBC1861.05: SPBC1861.05delta (deletion, cell growth assay) PMID:37787768
- SPOM_SPBC18E5.10: SPBC18E5.10delta (deletion, cell growth assay) PMID:37787768
- SPOM_SPBC18E5.14C: SPBC18E5.14cdelta (deletion, cell growth assay) PMID:37787768
- SPOM_SPBC18H10.05: SPBC18H10.05delta (deletion, cell growth assay) PMID:34984977
- SPOM_SPBC21C3.12C (thioredoxin domain-containing protein): SPBC21C3.12cdelta (deletion, cell growth assay) PMID:37787768
- SPOM_SPBC21C3.14C: SPBC21C3.14cdelta (deletion, cell growth assay) PMID:37787768
- SPOM_SPBC23G7.10C: SPBC23G7.10cdelta (deletion, cell growth assay) PMID:37787768
- SPOM_SPBC25B2.08 (uncharacterized protein): SPBC25B2.08delta (deletion, cell growth assay) PMID:37787768
- SPOM_SPBC29A3.21: SPBC29A3.21delta (deletion, cell growth assay) PMID:37787768
- SPOM_SPBC2A9.14: SPBC2A9.14delta (deletion, cell growth assay) PMID:37787768
- SPOM_SPBC365.16: SPBC365.16delta (deletion, cell growth assay) PMID:37787768
- SPOM_SPBC428.12C (peptidyl-prolyl cis-trans isomerase E): SPBC428.12cdelta (deletion, cell growth assay) PMID:37787768
- SPOM_SPBC530.11C: SPBC530.11cdelta (deletion, cell growth assay) PMID:37787768
- SPOM_SPBC530.15C (spermidine family transporter): shp2delta (deletion, cell growth assay) PMID:37787768
- SPOM_SPBC557.02C: SPBC557.02cdelta (deletion, cell growth assay) PMID:37787768
- SPOM_SPBC557.05: SPBC557.05delta (deletion, cell growth assay) PMID:37787768
- SPOM_SPBC56F2.05C: SPBC56F2.05cdelta (deletion, cell growth assay) PMID:37787768
- SPOM_SPBC577.11: SPBC577.11delta (deletion, cell growth assay) PMID:37787768
- SPOM_SPBC713.07C: SPBC713.07cdelta (deletion, cell growth assay) PMID:37787768
- SPOM_SPBP35G2.17: SPBP35G2.17delta (deletion, cell growth assay) PMID:37787768
- SPOM_SPBPB10D8.04C: ssu1delta (deletion, cell growth assay) PMID:37787768
- SPOM_SPBPB10D8.07C: ssu4delta (deletion, cell growth assay) PMID:37787768
- SPOM_SPCC1259.16: SPCC1259.16delta (deletion, cell growth assay) PMID:37787768
- SPOM_SPCC126.08C: SPCC126.08cdelta (deletion, cell growth assay) PMID:37787768
- SPOM_SPCC1393.12: SPCC1393.12delta (deletion, cell growth assay) PMID:37787768
- SPOM_SPCC1494.08C: SPCC1494.08cdelta (deletion, cell growth assay) PMID:37787768
- SPOM_SPCC1620.13: SPCC1620.13delta (deletion, cell growth assay) PMID:37787768
- SPOM_SPCC16A11.15C: SPCC16A11.15cdelta (deletion, cell growth assay) PMID:37787768
- SPOM_SPCC297.05: SPCC297.05delta (deletion, cell growth assay) PMID:37787768
- SPOM_SPCC4F11.03C: SPCC4F11.03cdelta (deletion, cell growth assay) PMID:37787768
- SPOM_SPCC569.01C: SPCC569.01cdelta (deletion, cell growth assay) PMID:37787768
- SPOM_SPCC594.04C: SPCC594.04cdelta (deletion, cell growth assay) PMID:37787768
- SPOM_SPCC757.13: SPCC757.13delta (deletion, cell growth assay) PMID:37787768
- SPOM_SPCC777.06C: SPCC777.06cdelta (deletion, cell growth assay) PMID:37787768
- SPOM_SPCC825.01: SPCC825.01delta (deletion, cell growth assay) PMID:37787768
- SPOM_SPCP31B10.02 (uncharacterized protein): SPCP31B10.02delta (deletion, cell growth assay) PMID:37787768
- SPOM_SPNCRNA.1670: SPNCRNA.1670delta (deletion, cell growth assay) PMID:34984977
- SPOM_SPNCRNA.784 (ncRNA): SPNCRNA.784delta (deletion, cell growth assay) PMID:34984977
- SPOM_SPNCRNA.989: SPNCRNA.989delta (deletion, cell viability assay) PMID:34984977
- spt20 (SAGA complex subunit Spt20): spt20delta (deletion, cell growth assay) PMID:33223513
- spt6: spt6delta (deletion, cell growth assay) PMID:37787768
- spt7: spt7delta (deletion, cell growth assay) PMID:33223513
- srb11: srb11delta (deletion, cell growth assay) PMID:37787768
- sre2: sre2delta (deletion, cell growth assay) PMID:37787768
- srp1: srp1delta (deletion, cell growth assay) PMID:37787768
- srx1: srx1+ (wild_type, Overexpression, cell growth assay) PMID:22245228; srx1delta (deletion, cell growth assay) PMID:18665268; srx1delta (deletion, cell growth assay) PMID:19672306; 2 more
- ssn6: ssn6delta (deletion, cell growth assay) PMID:37787768
- ssr3: ssr3delta (deletion, cell growth assay) PMID:37787768
- sst2: sst2delta (deletion, cell growth assay) PMID:37787768
- sst4: sst4delta (deletion, cell growth assay) PMID:37787768
- sst6: sst6delta (deletion, cell growth assay) PMID:19672306; sst6delta (deletion, cell growth assay) PMID:37787768
- ssu72: ssu72delta (deletion, cell growth assay) PMID:37787768
- stc1: stc1delta (deletion, cell growth assay) PMID:37787768
- sti1: sti1delta (deletion, cell growth assay) PMID:37787768
- sty1: sty1delta (deletion, cell growth assay) PMID:15821139; sty1delta (deletion, cell growth assay) PMID:18665268; sty1delta (deletion, cell growth assay) PMID:18684775; 20 more
- sua1: sua1delta (deletion, cell growth assay) PMID:18665268; sua1delta (deletion, cell growth assay) PMID:18684775
- sul1: sul1delta (deletion, cell growth assay) PMID:37787768
- sur2: sur2delta (deletion, cell growth assay) PMID:37787768
- svf1 (ER to Golgi ceramide transport protein, lipocalin superfamily Svf1): svf1delta (deletion, cell growth assay) PMID:37787768
- swd1: swd1delta (deletion, cell growth assay) PMID:37787768; swd1delta (deletion, cell growth assay) PMID:26567340
- swd3: swd3delta (deletion, cell growth assay) PMID:37787768; swd3delta (deletion, cell growth assay) PMID:26567340
- swi3: swi3delta (deletion, cell growth assay) PMID:37787768
- syt22: syt22delta (deletion, cell growth assay) PMID:37787768
- tah18: tah18delta (deletion, cell growth assay) PMID:37787768
- tal1: tal1delta (deletion, cell growth assay) PMID:37787768
- tcd1: tcd1delta (deletion, cell growth assay) PMID:37787768
- tdh1: tdh1delta (deletion, cell growth assay) PMID:37787768
- tdp1: tdp1delta (deletion, cell growth assay) PMID:19197239; tdp1delta (deletion, Flow cytometry data) PMID:19197239
- tea4 (tip elongation aberrant protein Tea4): tea4delta (deletion, cell growth assay) PMID:37787768
- tfb6: tfb6delta (deletion, cell growth assay) PMID:37787768
- thf1: thf1delta (deletion, cell growth assay) PMID:37787768
- thi201 (phosphomethylpyrimidine kinase Thi201): thi201delta (deletion, cell growth assay) PMID:37787768
- tho5: tho5delta (deletion, cell growth assay) PMID:37787768
- tif308: tif308delta (deletion, cell growth assay) PMID:34984977
- tif310: tif310delta (deletion, cell growth assay) PMID:34984977
- tif512: tif512delta (deletion, cell growth assay) PMID:37787768
- tim10: tim10delta (deletion, cell growth assay) PMID:30280012
- tim11: tim11delta (deletion, cell growth assay) PMID:37787768
- tip1: tip1delta (deletion, cell growth assay) PMID:37787768
- tlg2: tlg2delta (deletion, cell growth assay) PMID:37787768
- tls1: tls1delta (deletion, cell growth assay) PMID:37787768
- tma23 (ribosome biogenesis protein): tma23delta (deletion, cell growth assay) PMID:37787768
- toe1: toe1delta (deletion, cell growth assay) PMID:37787768
- toe3: toe3delta (deletion, cell growth assay) PMID:37787768
- tom7: tom7delta (deletion, cell growth assay) PMID:37787768
- tom70: tom70delta (deletion, cell growth assay) PMID:18665268
- tor1: tor1-AA (amino_acid_mutation, Not assayed or wild type, cell growth assay) PMID:34686329; tor1delta (deletion, cell growth assay) PMID:37787768; tor1delta (deletion, cell growth assay) PMID:11096119
- tos4: tos4delta (deletion, cell growth assay) PMID:37787768
- tpp1: tpp1delta (deletion, cell growth assay) PMID:34984977; tpp1delta (deletion, cell growth assay) PMID:37787768
- tpr1: tpr1delta (deletion, cell growth assay) PMID:37787768
- tpx1: tpx1delta (deletion, cell growth assay) PMID:24521463; tpx1-C169S (amino_acid_mutation, Not assayed or wild type, cell growth assay) PMID:24268782
- trm1: trm1delta (deletion, cell growth assay) PMID:37787768
- trm10: trm10delta (deletion, cell growth assay) PMID:37787768
- trm112: trm112delta (deletion, cell growth assay) PMID:26567340
- trm61: trm61delta (deletion, cell growth assay) PMID:18665268; trm61delta (deletion, cell growth assay) PMID:37787768
- trm8 (tRNA (guanine-N7-)-methyltransferase catalytic subunit Trm8): trm8delta (deletion, cell growth assay) PMID:37787768
- trm82: trm82delta (deletion, cell growth assay) PMID:37787768
- trm9: trm9delta (deletion, cell growth assay) PMID:26567340
- trr1: trr1delta (deletion, cell growth assay) PMID:19672306; trr1delta (deletion, cell growth assay) PMID:23525001; trr1delta (deletion, cell growth assay) PMID:24521463; 1 more
- trx1: trx1delta (deletion, cell growth assay) PMID:19672306; trx1delta (deletion, cell growth assay) PMID:22245228; trx1delta (deletion, cell growth assay) PMID:27005325; 2 more
- trx2 (thioredoxin Trx2): trx2delta (deletion, cell growth assay) PMID:18684775; trx2delta (deletion, cell growth assay) PMID:24155978
- txc1: txc1delta (deletion, cell growth assay) PMID:37787768
- uap1: uap1delta (deletion, cell growth assay) PMID:37787768
- uba42: uba42delta (deletion, cell growth assay) PMID:37787768
- ubc12: ubc12delta (deletion, cell growth assay) PMID:37787768
- ubi1: ubi1delta (deletion, cell growth assay) PMID:37787768
- ubi3: ubi3delta (deletion, cell growth assay) PMID:37787768
- ubp11: ubp11delta (deletion, cell growth assay) PMID:37787768
- ubp14 (ubiquitin hydrolase Ubp14): ubp14delta (deletion, cell growth assay) PMID:37787768
- ubp6: ubp6delta (deletion, cell growth assay) PMID:37787768
- ubr1: ubr1delta (deletion, cell growth assay) PMID:37787768
- ubx2: ubx2delta (deletion, cell growth assay) PMID:37787768
- upf1: upf1delta (deletion, cell growth assay) PMID:16914721
- upf2: upf2delta (deletion, cell growth assay) PMID:37787768; upf2delta (deletion, cell growth assay) PMID:16914721
- upf3: upf3delta (deletion, cell growth assay) PMID:37787768
- ura5 (orotate phosphoribosyltransferase Ura5): ura5delta (deletion, cell growth assay) PMID:37787768
- usp102: usp102delta (deletion, cell growth assay) PMID:25375137
- uve1: uve1delta (deletion, cell growth assay) PMID:14599746
- vac7 (protein vac7): vac7delta (deletion, cell growth assay) PMID:37787768
- vac8: vac8delta (deletion, cell growth assay) PMID:37787768
- vps11: vps11delta (deletion, cell growth assay) PMID:37787768
- vps1301: vps1301delta (deletion, cell growth assay) PMID:37787768
- vps15: vps15delta (deletion, cell growth assay) PMID:15821139
- vps20: vps20delta (deletion, cell growth assay) PMID:37787768
- vps25: vps25delta (deletion, cell growth assay) PMID:19672306; vps25delta (deletion, cell growth assay) PMID:37787768
- vps28: vps28delta (deletion, cell growth assay) PMID:37787768
- vps3: vps3delta (deletion, cell growth assay) PMID:37787768
- vps35: vps35delta (deletion, cell growth assay) PMID:37787768
- vps36: vps36delta (deletion, cell growth assay) PMID:37787768
- vps38: vps38delta (deletion, cell growth assay) PMID:37787768
- vps41: vps41delta (deletion, cell growth assay) PMID:37787768
- vps8: vps8delta (deletion, cell growth assay) PMID:37787768
- vps901: vps901delta (deletion, cell growth assay) PMID:37787768
- vta1: vta1delta (deletion, cell growth assay) PMID:34984977
- wdr44: wdr44delta (deletion, cell growth assay) PMID:37787768
- wdr7: wdr7delta (deletion, cell growth assay) PMID:34984977; wdr7delta (deletion, cell growth assay) PMID:37787768
- wee1: wee1delta (deletion, cell growth assay) PMID:15821139
- win1: win1delta (deletion, cell growth assay) PMID:15821139; win1delta (deletion, cell growth assay) PMID:37787768; win1-1 (unknown, Not assayed or wild type, cell growth assay) PMID:16087744
- wis1: wis1-C458S (amino_acid_mutation, Not assayed or wild type, cell growth assay) PMID:31932483; wis1delta (deletion, cell growth assay) PMID:15821139; wis1delta (deletion, cell growth assay) PMID:19672306; 7 more
- wis4: wis4delta (deletion, cell growth assay) PMID:15821139
- wpl1: wpl1delta (deletion, cell growth assay) PMID:37787768
- wsp1: wsp1delta (deletion, cell growth assay) PMID:37787768
- xan1: xan1delta (deletion, cell growth assay) PMID:37787768
- xpa1: xpa1delta (deletion, cell growth assay) PMID:37787768
- yip12: yip12delta (deletion, cell growth assay) PMID:37787768
- yme1: yme1delta (deletion, cell growth assay) PMID:37787768
- yox1: yox1delta (deletion, cell growth assay) PMID:37787768
- ypa1: ypa1delta (deletion, cell growth assay) PMID:37787768
- ypa2: ypa2delta (deletion, cell growth assay) PMID:18684775
- ypt7: ypt7delta (deletion, cell growth assay) PMID:37787768
- ypt71: ypt71delta (deletion, cell growth assay) PMID:37787768
- yta12: yta12delta (deletion, cell growth assay) PMID:37787768
- zip2: zip2delta (deletion, cell growth assay) PMID:37787768
- zrg17: zrg17delta (deletion, cell growth assay) PMID:24463365

Identifier: FYPO:0000087
Synonyms: hypersensitive to hydrogen peroxide; sensitive to H2O2; sensitive to hydrogen peroxide during vegetative growth
Parent terms: is a sensitive to DNA damaging agents; is a sensitive to oxidative stress
